liver cancer
Xenopus laevis, Alliance of Genome Resources disease annotations

A hepatobiliary system cancer that is located in the liver.

Identifier: DOID:3571
Synonyms: ca liver - primary; cancer of liver; hepatic cancer; malignant hepato-biliary neoplasm; malignant neoplasm of liver; malignant neoplasm of liver, not specified as primary or secondary
Parent terms: is a hepatobiliary system cancer; is a endocrine gland cancer; is a Liver Neoplasms
Child terms with annotated genes: liver carcinoma (551); hepatoblastoma (28)
Further genes annotated only to more specific terms: 519
Evidence codes: IEA electronic annotation

Associated genes (65):
- gpt2.L (glutamic-pyruvate transaminase (alanine aminotransferase) 2 L homeolog): marker via orthology, IEA based on GPT2 (Hsa)
- braf.L (B-Raf proto-oncogene, serine/threonine kinase L homeolog): implicated via orthology, IEA based on BRAF (Hsa)
- ccnd2.L (cyclin D2 L homeolog): implicated via orthology, IEA based on CCND2 (Hsa) | marker via orthology, IEA based on CCND2 (Hsa)
- smad10.L (SMAD family member 10 L homeolog): marker via orthology, IEA based on SMAD4 (Hsa)
- fosl2.S (FOS-like antigen 2 S homeolog): implicated via orthology, IEA based on FOSL2 (Hsa)
- smad10.S (SMAD family member 10 S homeolog): marker via orthology, IEA based on SMAD4 (Hsa)
- src.S (SRC proto-oncogene, non-receptor tyrosine kinase S homeolog): marker via orthology, IEA based on SRC (Hsa)
- map2k7.S (mitogen-activated protein kinase kinase 7 S homeolog): marker via orthology, IEA based on MAP2K7 (Hsa)
- rnf43.L (ring finger protein 43 L homeolog): marker via orthology, IEA based on RNF43 (Hsa)
- ikbkb.L (inhibitor of kappa light polypeptide gene enhancer in B-cells, kinase beta L homeolog): implicated via orthology, IEA based on IKBKB (Hsa)
- cxcl8a.L (C-X-C motif chemokine ligand 8a gene 1 L homeolog): implicated via orthology, IEA based on CXCL8 (Hsa)
- gpc3.L (glypican 3 L homeolog): marker via orthology, IEA based on GPC3 (Hsa)
- src.L (SRC proto-oncogene, non-receptor tyrosine kinase L homeolog): marker via orthology, IEA based on SRC (Hsa)
- smad4.S (SMAD family member 4 S homeolog): marker via orthology, IEA based on SMAD4 (Hsa)
- cxcr4.L (C-X-C motif chemokine receptor 4 L homeolog): implicated via orthology, IEA based on CXCR4 (Hsa)
- rnf43.S (ring finger protein 43 S homeolog): marker via orthology, IEA based on RNF43 (Hsa)
- ddr1.L (discoidin domain receptor tyrosine kinase 1 L homeolog): implicated via orthology, IEA based on DDR1 (Hsa)
- fosl2.L (FOS-like antigen 2 L homeolog): implicated via orthology, IEA based on FOSL2 (Hsa)
- ccng1.L (cyclin G1 L homeolog): implicated via orthology, IEA based on CCNG1 (Hsa)
- vegfa.L (vascular endothelial growth factor A L homeolog): marker via orthology, IEA based on VEGFA (Hsa)
- smad4.L (SMAD family member 4 L homeolog): marker via orthology, IEA based on SMAD4 (Hsa)
- cd44.S (CD44 molecule (IN blood group) S homeolog): marker via orthology, IEA based on CD44 (Hsa)
- setd2.S (SET domain containing 2 S homeolog): marker via orthology, IEA based on SETD2 (Hsa)
- setd2.L (SET domain containing 2 L homeolog): marker via orthology, IEA based on SETD2 (Hsa)
- cxcl12.L (C-X-C motif chemokine ligand 12 L homeolog): marker via orthology, IEA based on CXCL12 (Hsa)
- iqsec1.S (IQ motif and Sec7 domain 1 S homeolog): implicated via orthology, IEA based on IQSEC1 (Hsa)
- nras.L (neuroblastoma RAS viral (v-ras) oncogene homolog L homeolog): implicated via orthology, IEA based on NRAS (Hsa)
- chd4.S (chromodomain helicase DNA binding protein 4 S homeolog): implicated via orthology, IEA based on CHD4 (Hsa)
- iqsec1.L (IQ motif and Sec7 domain 1 L homeolog): implicated via orthology, IEA based on IQSEC1 (Hsa)
- ccnd2.S (cyclin D2 S homeolog): implicated via orthology, IEA based on CCND2 (Hsa) | marker via orthology, IEA based on CCND2 (Hsa)
- slco2b1.L (solute carrier organic anion transporter family member 2B1 L homeolog): marker via orthology, IEA based on SLCO2B1 (Hsa)
- fgfr1.L (fibroblast growth factor receptor 1 L homeolog): marker via orthology, IEA based on FGFR1 (Hsa)
- ikbkg.L (inhibitor of nuclear factor kappa B kinase subunit gamma L homeolog): implicated via orthology, IEA based on IKBKG (Hsa)
- gpc3.S (glypican 3 S homeolog): marker via orthology, IEA based on GPC3 (Hsa)
- fgfr1.S (fibroblast growth factor receptor 1 S homeolog): marker via orthology, IEA based on FGFR1 (Hsa)
- chd4.L (chromodomain helicase DNA binding protein 4 L homeolog): implicated via orthology, IEA based on CHD4 (Hsa)
- dock6.L (dedicator of cytokinesis 6 L homeolog): implicated via orthology, IEA based on DOCK6 (Hsa)
- rictor.L (RPTOR independent companion of MTOR, complex 2 L homeolog): marker via orthology, IEA based on RICTOR (Hsa)
- chuk.S (component of inhibitor of nuclear factor kappa B kinase complex S homeolog): implicated via orthology, IEA based on CHUK (Hsa)
- xrcc1.S (X-ray repair complementing defective repair in Chinese hamster cells 1 S homeolog): marker via orthology, IEA based on XRCC1 (Hsa)
- ddr2.S (discoidin domain receptor tyrosine kinase 2 S homeolog): implicated via orthology, IEA based on DDR2 (Hsa)
- cxcl12.S (C-X-C motif chemokine ligand 12 S homeolog): marker via orthology, IEA based on CXCL12 (Hsa)
- cd44.L (CD44 molecule (IN blood group) L homeolog): marker via orthology, IEA based on CD44 (Hsa)
- braf.S (B-Raf proto-oncogene, serine/threonine kinase S homeolog): implicated via orthology, IEA based on BRAF (Hsa)
- rictor.S (RPTOR independent companion of MTOR, complex 2 S homeolog): marker via orthology, IEA based on RICTOR (Hsa)
- jak2.L (Janus kinase 2 (a protein tyrosine kinase) L homeolog): marker via orthology, IEA based on JAK2 (Hsa)
- map2k7.L (mitogen-activated protein kinase kinase 7 L homeolog): marker via orthology, IEA based on MAP2K7 (Hsa)
- fbxw7.L (F-box and WD repeat domain containing 7 L homeolog): marker via orthology, IEA based on FBXW7 (Hsa)
- xrcc1.L (X-ray repair complementing defective repair in Chinese hamster cells 1 L homeolog): marker via orthology, IEA based on XRCC1 (Hsa)
- daxx.L (death-associated protein 6 L homeolog): implicated via orthology, IEA based on DAXX (Hsa)
- fbxw7.S (F-box and WD repeat domain containing 7 S homeolog): marker via orthology, IEA based on FBXW7 (Hsa)
- gpt.S (glutamic-pyruvate transaminase (alanine aminotransferase) S homeolog): marker via orthology, IEA based on GPT (Hsa)
- ccng1.S (cyclin G1 S homeolog): implicated via orthology, IEA based on CCNG1 (Hsa)
- cxcr4.S (C-X-C motif chemokine receptor 4 S homeolog): implicated via orthology, IEA based on CXCR4 (Hsa)
- vegfa.S (vascular endothelial growth factor A S homeolog): marker via orthology, IEA based on VEGFA (Hsa)
- ddr1.S (discoidin domain receptor tyrosine kinase 1 S homeolog): implicated via orthology, IEA based on DDR1 (Hsa)
- gpt2.S (glutamic-pyruvate transaminase (alanine aminotransferase) 2 S homeolog): marker via orthology, IEA based on GPT2 (Hsa)
- il10.S (interleukin 10 S homeolog): marker via orthology, IEA based on IL10 (Hsa)
- jak2.S (Janus kinase 2 (a protein tyrosine kinase) S homeolog): marker via orthology, IEA based on JAK2 (Hsa)
- ddr2l.S (discoidin domain receptor tyrosine kinase 2 like S homeolog): implicated via orthology, IEA based on DDR2 (Hsa)
- gpt.L (glutamic-pyruvate transaminase (alanine aminotransferase) L homeolog): marker via orthology, IEA based on GPT (Hsa)
- cxcl8a.S (C-X-C motif chemokine ligand 8a gene 1 S homeolog): implicated via orthology, IEA based on CXCL8 (Hsa)
- il10.L (interleukin 10 L homeolog): marker via orthology, IEA based on IL10 (Hsa)
- slco2b1.S (solute carrier organic anion transporter family member 2B1 S homeolog): marker via orthology, IEA based on SLCO2B1 (Hsa)
- ddr2.L (discoidin domain receptor tyrosine kinase 2 L homeolog): implicated via orthology, IEA based on DDR2 (Hsa)
